Curated Gene Ontology annotations of one organism
Evidence codes: ISS sequence or structural similarity

exo-alpha-sialidase activity (molecular function, GO:0004308)
- HN (Hemagglutinin-neuraminidase): enables, ISS

Organism: Human parainfluenza virus 4a (strain Toshiba)
